Factor: HOXB13 (homeobox B13)
Organism: Homo sapiens
Source: ChIP-Atlas target genes
Method: ChIP-seq peaks within 1 kb of the transcription start site, averaged over public experiments; at most 1,000 genes are listed

Genes ranked by mean peak score (1000):
HOXC5 HOXC6 SLC22A10 KRT2 ESR1 SLC30A10 HOXC4 MTRNR2L2 GALNT12 GLYATL1 TLE4 DNPEP GOLPH3 DNAH5 TMEM60 PHTF2 NWD1 MTRNR2L8 NUDT3 TRIM2 RNF19A HOXA11 KHSRP IL38 RNF181
ISX UGT2B10 TTC21B UGT2B15 RHOH MIA3 SI MBNL1 EPRS1 RANBP9 TASOR FRMPD2 TCERG1 SMAD4 HOXA3 LRRC36 HEXIM2 RABGAP1L EHF SLC11A2 ASPH FOXN3 OIP5 NUSAP1 SRI
ADD3 TRIQK PLA2G6 CYP3A43 SHC1 CKS1B SCAF11 USP54 CTXN3 HOXA9 MID1 STX19 STEAP2 MTAP PON1 IFRD1 NEDD4L HOXA7 NUP210L PUS10 SPIC LEMD3 UGT2B28 KRT4 EVI5L
NOD1 LIMA1 HOXB13 ZNF274 SLC25A16 CLDN8 RAB5B HOXC9 ANKRD28 PGM3 CCNI ZNF821 UGT2B11 ROCK2 CYTH1 WASF2 COPZ1 PDE4B DNAJC21 PIK3AP1 ZW10 SPATC1L FRAS1 RBM47 ARHGAP32
TNRC18 JMY OTOR VWA2 AKAP9 DUSP7 TRIM29 CCN3 BAZ1A ZNF649 PLA2G2F SEMA5B ITPRID1 ANO6 BLNK COBLL1 CEP20 WBP1L RAB10 CCNG2 ART4 TMX2 MED19 LRRC31 KIAA1217
TRAPPC6A BLOC1S3 CYCS STRADA CLCN3 ZBTB10 COPS7A ATF6 TARS1 SP2 RALYL CEP15 ATP2C1 KAT6B RGPD2 RGPD1 SNRPC RPRD2 HNRNPH1 ZFHX3 RGS3 BUB1B-PAK6 GPBP1L1 ACP3 TSC1
GFI1B H2BC5 RGPD5 IQGAP2 CALM2 RDH12 ZMAT2 CBFA2T2 TMEM69 ATP5F1B JMJD1C RGPD6 TESK2 FLAD1 ACACA CCDC6 PLOD2 ST3GAL6 TMEM184C RAPGEF4 HES1 STIP1 OSBP C1orf116 RUFY3
E4F1 WDR74 NFATC2 MVK ERN1 MCRS1 C15orf61 INTS4 HMGB2 TBL1X ILF2 SGF29 DNM2 LDAH SRP9 TFPT PRPF31 PIK3C2A ZBTB45 PIP4P1 SLC45A4 CORO2A LENG9 DNAJB1 LSM6
MPHOSPH10 MCEE HIBADH TDRKH RFX1 ZNF24 MTARC1 SLC7A2 TECR KRTAP3-3 ADAMTS3 TRIM49D2 WEE1 ERGIC2 IPO5 H3C6 ZNF512B TFF1 ZNF547 TRAPPC2B DHPS PMEPA1 MAB21L3 VPS52 RPS18
CWF19L2 TTI2 NUDCD1 H2AZ2 TRIM49D1 SLC10A5 AMTN SEMA4B DEFB132 SCAMP4 ADAT3 DNAJB5 PPP2R3A COX7A2L RPN2 NOSTRIN GTF2B TMPRSS11F TXNRD2 IFNAR1 SIKE1 RIC8B EIF3E GPR108 L2HGDH
DMAC2L TBX3 HSPH1 RPS8 TPD52 PEX2 FEZF1 IFT43 SECISBP2 ARID4A HMGN2 ADARB1 TLE3 ATP6V1G1 ARMC8 ANKRD10 RBBP8NL PRKCH UNC80 CTH RAB3C SNX15 CASP8 CCDC68 PWWP2A
NAT10 ZNF575 CSRNP3 ZNF326 ZBTB38 CPVL CHN2 KIFBP NFIB COQ7 OMA1 DAB1 FSHB HK1 TJP2 ACKR4 DAAM1 MS4A12 C3orf62 SPRED2 TTC16 PTRH1 RFESD TEPSIN NDUFAF8
MARCHF10 LRP10 ZDHHC7 TSPAN12 RFX7 MGST3 ING1 TRUB2 COQ4 TCTA RHOA ZNF226 MICU2 MYPN ZFP62 TRIOBP MEI4 TMEM140 ZNF143 RPS6KC1 EFCAB14 NVL RPL38 SNAP23 TAPBP
NAALADL2 AKAP7 BCAS2 RNF139 GTPBP1 FGL2 TUBB4B RPS29 KLHL2 PDE4D ZRANB3 R3HDM1 LRPPRC PHACTR4 ANP32E SP1 SYVN1 TOMM40L ZP1 SHPRH GNB4 BFSP1 DUS4L-BCAP29 DUS4L COG5
KCTD3 MROH8 DHX36 ATF4 MATR3 TMEM205 CCDC159 MAF1 PARS2 ZMYND8 KDM5C MOCS3 DPM1 MAP3K14 SEMA3C PTCD3 POLR1A IFT27 SAV1 BBX NUDT9 LRRC8A KYAT1 BCAS1 DPYSL2
TIPARP CAST HNRNPD RPL23 FDXR CGGBP1 SLC3A1 SLC17A4 DUSP6 ARRDC4 WASHC3 HOXB9 VRK1 DDX52 PPOX UFSP2 PEG3 FAM107B DOP1B ZNF350 OTUD6B RPL26 ITSN1 CRYZL1 ACVR1
FOXP1 GMPPA H2BC13 H2AC13 DEFB108B PSMB5 PMVK SMIM31 MYT1 SLC25A26 GET4 NBR1 NLK TRIM38 F5 SMARCA2 ZIM2 APOLD1 ZNF438 NFE2L2 FDFT1 BCAR3 GREB1 COMMD1 LRP12
TTC36 TMEM25 KLHL24 G3BP1 CFAP90 MCTS1 GTPBP10 RNF220 PNN BMAL1 ZNF654 HEXIM1 ARHGEF38 IWS1 MRPL3 ZNF22 METTL9 TMEM100 MED18 ATF3 PHF5A ACO2 MAP4K5 ATL1 SAXO2
EFL1 ARMC1 HIKESHI NUMA1 LRTOMT NAPA DOLPP1 PIGC CKAP5 GSTP1 SNCA PRPF19 UTP11 NT5C2 ZBTB5 PSMD3 ZFYVE26 PACRG ATG2B RHBDD1 HOXB8 MTIF3 CDHR3 CD320 RPS23
ATP6AP1L MFSD6 CNOT3 CLPTM1 EIF2AK2 ABT1 RNF38 NUTM2E ANXA1 NHSL1 PLEKHM3 ZNF687 RBM7 C11orf71 DERL1 TMIGD1 LMCD1 AMMECR1L ZNF587 ZNHIT1 PLOD3 SIRT4 HNRNPH2 MACO1 DUSP10
PHAX EIF4A2 ADRB1 RNF6 CETN3 ARHGAP28 COX16 TMEM207 FAM107A RPL27 IRS2 P4HB PHLPP1 SF3B5 CDC14A VIPAS39 AHSA1 KDSR FURIN TMX1 SEPHS2 SASS6 HABP2 SMIM15 SPIDR
BPNT1 MORF4L1 B4GAT1 ZNF510 GBF1 TMEM160 SERINC3 LRRC49 GPR180 EPC1 RTRAF CEP85L GALNT7 THAP10 FRYL HOOK1 SYTL2 FRK HEATR6 UBR5 TRIB1 KRTAP3-1 SRGAP2 RUMY1 NEBL
DCAF1 ZNF571 ZNF540 TRMT1 RBM25 MRPS10 ZFC3H1 THAP2 CXCL2 MRPS18C HELQ EXPH5 NDST4 LRIG1 LUC7L2 SLC13A1 FEZ1 NFKBIZ AGXT SHROOM2 GLUL TUBG1 RETREG3 HSPB1 FBXO16
CXCL8 TMEM9 WDCP UQCC6 RBIS TRAF2 GNAI2 MIEF2 EIF3D TTC23 PALB2 DCTN5 ALKBH5 IKZF3 ICA1 COMMD5 SKIC3 ARSK RIMS1 CRNDE MFSD12 GRHL2 SRSF7 FGGY GBA1
CXCL9 UBL7 LRCH4 FBXO24 SCNM1 LYSMD1 TOGARAM1 KLHL28 IL33 CDK12 ZBTB37 SYTL5 NFKBIA TSEN34 FAM168B SLC25A25 NAIF1 COPS4 KLHDC4 FAM174A DDX41 SLC7A11 ALDH3B2 PRR14 DGCR6L
RPL24 DLL3 UBALD2 PYM1 ANKRD54 PEX3 ADAT2 MBOAT7 HOPX HAT1 LAMTOR5 ZNF48 CRADD POLRMT MFSD8 ABHD18 NUPR1 MED7 RNF115 POLR3C DAD1 OS9 SDAD1 SRF ADK
ZNF281 CROT GP2 PTPN23 SYBU TBC1D10B MYL11 HBP1 CCDC183 ARNT KIAA0408 GALNT18 WDR89 SLMAP COX14 SSBP2 ENGASE GLRX5 TIA1 FDPS MDM2 RIMBP2 SOX4 ZMIZ1 TFRC
MAP3K7CL DBI C2orf76 NOLC1 DARS1 SDR39U1 MYLK3 RBM15 MTA3 ARL17B ARL17A SPATA17 GPATCH2 CALD1 UQCRC2 HOXA4 ZNF207 SEMA3E ATG2A ADCY7 YIPF4 ELK1 TNFRSF10B CREBL2 RAD52
MIOS PDHA1 SHC4 BKGD PRORP PPP2R3C SLC39A10 OR2J3 SMNDC1 USF1 NNMT WDR62 THAP8 TMED1 CEP120 REV3L IRF3 BCL2L12 TUBD1 RPS6KB1 HACL2 CTNNA2 CACYBP DLG2 FH
PLEKHH3 STAG1 SRSF5 MAZ PTRHD1 CENPO MSMB USO1 TTLL6 ESRRG FNDC3A CIC ZNF233 SLITRK6 VCPKMT UTP3 ADI1 YOD1 CDC25C JPT2 NT5C SLC33A1 OSR2 CISD1 TICRR
HNRNPC TANK FOS KPNA6 ONECUT2 IMP4 VMA22 CSNK1E TMEM106B TMT1A ST6GALNAC1 RNF213 SRSF4 SLC4A2 ZFP82 MPV17L2 KMT5C RNF169 TAPBPL H2AC21 SCOC REXO2 ZNF302 TOM1L2 DRC3
KAT7 SLC26A7 TMEM126B MIGA2 ENTREP1 UBXN1 COPB1 H2AC20 EHD1 DDX10 OXR1 DNASE2B BCL9 PXK POLDIP3 UTP23 RAP2B PFKFB2 CDK5 DDX49 COPE RIOK2 ANKRD22 RNF111 REEP3
TRAPPC8 COX7A2 SGK1 TIMM10 HNRNPL LARP1 FGD4 NDUFS8 SLAIN2 EIF4B RPS6KA5 DGLUCY LIMCH1 DPP4 DDA1 MGST2 H2BC14 H2AC14 PPEF1 SELENOS RARB C19orf48P PDSS2 FRRS1 CAND1
CKS2 VIRMA ELL TSPAN8 RMND5A PLPP5 BCHE SNRPN CASP4 RBM14-RBM4 RBM14 PSMG2 DDX50 COX6C ATP1B3 SEPSECS STON1 ABHD4 FBXO8 CEP44 CLPB NUDT2 KIF24 ELOC PDCD6
TAF15 OVOL1 NUP35 AKAP8 NUP93 ACADSB RCOR3 PAIP2B MPND YJU2 MXD4 ZNF761 CADPS ARPIN-AP3S2 ARPIN ELF3 CAAP1 SENP2 ZNG1E SYS1 CNOT6 MBD2 NUF2 ARCN1 VPS29
RAD9B OR4F21 LSM8 MIMS2 GAS2 EIF2B5 PFDN4 ALDOA RAB11B KGD4 BCLAF1 ACTB WWP1 USP40 PSMC3 PPP1R12B EIF4A1 ABCF1 H3-3B ELAVL2 NDRG1 NIPA2 NDUFS4 H4C3 PES1
EFNB2 SLC14A2 NEU1 SLC25A32 DCAF13 PTCH1 ZBTB40 POC1A GOLPH3L TTC3 INTS8 HOXA10 CTNNBL1 FRMPD1 CITED2 EGFR BCL2L13 SEPTIN9 ATF7IP B2M GPR137 KCTD5 PPP6R1 KRR1 XPC
LSM3 FKBPL SSH2 EFCAB5 TRNAU1AP SMAD5 TPD52L1 CHCHD3 HEATR5A CLIC1 PPFIBP2 ZNF503 H2BC8 H2AC8 ERP27 GSPT1 CANX HSPA5 RND3 ZKSCAN3 NUDCD3 KLRC2 RPLP1 HELLS LRATD2
FMC1-LUC7L2 FMC1 STAT2 NARF ING3 ATAD5 SIN3B PUM3 MRPS18B ZFAND6 SRSF6 TNRC6B PAK4 LGALS8 C19orf33 MAPRE2 EIF4EBP3 IGF2BP3 CCSER2 OR4F3 OR4F29 OR4F16 SSR3 HOXD9 RUMY3
ERCC5 RPL19 RBBP6 CBX5 PAX5 HHIPL1 CCDC85C RABIF XPOT PLEC RPS26 ZNF277 DOCK4 ZNF132 TBL1XR1 RPN1 CCNT1 BUB3 PGP CNOT1 BEGAIN NR3C2 TNPO1 HNRNPUL1 LOC102723623
